GO term: mitochondrial ribonuclease P complex
Species: Xenopus tropicalis
Database: Gene Ontology annotations
Description: A ribonuclease P complex located in the mitochondrion of a eukaryotic cell, where it catalyzes the 5' endonucleolytic cleavage of precursor tRNAs to yield mature tRNAs. The subunit composition of mitochondrial ribonuclease P complexes varies between species. The complex contains a single RNA molecule and a single protein molecule in yeast (PMID:12045094), but comprises three proteins and lacks an RNA component in humans.
Identifier: GO:0030678
Synonyms: mitochondrial RNase P complex
Parent terms: is a ribonuclease P complex; is a mitochondrial protein-containing complex
Aspect: cellular component
Evidence codes: IBA biological aspect of ancestor

Genes annotated directly (1):
- prorp (protein only RNase P catalytic subunit): part of, IBA
